microRNA set: EFEMP1
Species: Homo sapiens
Database: miEAA, NPInter precursor

microRNAs (2):
- hsa-mir-411
- hsa-mir-206
